Organism: Mus musculus
Source: miEAA, miRTarBase mature

microRNAs (1):
mmu-miR-26a-5p

microRNA set: Kpna4
